abnormal response to injury
Mus musculus, Mouse Genome Informatics, Mammalian Phenotype annotations of single-gene genotypes

anomaly in the body's reaction to trauma, especially that by physical means

Identifier: MP:0005164
Parent terms: is a homeostasis/metabolism phenotype
Child terms with annotated genes: abnormal response to cardiac infarction (96); abnormal response to CNS ischemic injury (83); abnormal susceptibility to kidney reperfusion injury (24); abnormal response of heart to induced stress (110); abnormal wound healing (175); increased susceptibility to injury (207); decreased susceptibility to injury (191); abnormal Wallerian degeneration (6); abnormal response to retina ischemic injury (3); abnormal response to brain injury (80); abnormal response to nerve crush injury (1); abnormal susceptibility to injury induced morbidity/mortality (13)
Further genes annotated only to more specific terms: 545

Genes whose perturbation gives this phenotype (50):
- Bach1 (BTB and CNC homology 1, basic leucine zipper transcription factor 1): Bach1<tm1Igar>/Bach1<tm1Igar> PMID:16824198
- Il13 (interleukin 13): Il13<tm2Anjm>/Il13<tm2Anjm> PMID:12540780
- Pparg (peroxisome proliferator activated receptor gamma): Pparg<tm1Tka>/Pparg<+> PMID:11889020; Pparg<tm1Tka>/Pparg<+> PMID:11159886
- Chst14 (carbohydrate sulfotransferase 14): Chst14<tm1.1Msch>/Chst14<tm1.1Msch> PMID:23360803
- Or2l13b (olfactory receptor family 2 subfamily L member 13B): Or2l13b<em1Scjc>/Or2l13b<em1Scjc> PMID:35324479
- Omg (oligodendrocyte myelin glycoprotein): Omg<tm1Shmi>/Omg<tm1Shmi> PMID:18692574
- Panx1 (pannexin 1): Panx1<tm1.1Vshe>/Panx1<tm1.1Vshe> PMID:22384122
- Glp1r (glucagon-like peptide 1 receptor): Glp1r<tm1Ddr>/Glp1r<tm1Ddr> PMID:23434938
- Habp2 (hyaluronic acid binding protein 2): Habp2<tm1Lex>/Habp2<tm1Lex> PMID:22989567
- Nbeal2 (neurobeachin-like 2): Nbeal2<tm1Lex>/Nbeal2<tm1Lex> PMID:23863626
- Ptgs2 (prostaglandin-endoperoxide synthase 2): Ptgs2<tm1Unc>/Ptgs2<tm1Unc> PMID:15084473
- Fpr2 (formyl peptide receptor 2): Fpr2<tm1Rjf>/Fpr2<tm1Rjf> PMID:20107188
- Krt15 (keratin 15): Krt15<tm1(KOMP)Vlcg>/Krt15<tm1(KOMP)Vlcg> PMID:28481227
- Silc1 (sciatic injury induced lincRNA upregulator of SOX11): Silc1<em1Uli>/Silc1<em1Uli> PMID:30401432
- Cst7 (cystatin F (leukocystatin)): Cst7<tm1.2Arte>/Cst7<tm1.2Arte> PMID:27067058
- Col6a1 (collagen, type VI, alpha 1): Col6a1<tm1Sngi>/Col6a1<tm1Sngi> PMID:28043812
- Afap1l2 (actin filament associated protein 1-like 2): Afap1l2<tm1.1Mliu>/Afap1l2<tm1.1Mliu> PMID:25272040
- Gnrhr (gonadotropin releasing hormone receptor): Gnrhr<tm1(GNRHR1)Xen>/Gnrhr<tm1(GNRHR1)Xen> PMID:23632635
- Grid2 (glutamate receptor, ionotropic, delta 2): Grid2<tm1Mim>/Grid2<tm1Mim> PMID:8742448
- Prl8a2 (prolactin family 8, subfamily a, member 2): Prl8a2<tm1Soar>/Prl8a2<tm1Soar> PMID:17166917
- Kpnb1 (karyopherin subunit beta 1): Kpnb1<tm1.2Mfz>/Kpnb1<tm1.2Mfz> PMID:22841314
- Bmal1 (basic helix-loop-helix ARNT like 1): Bmal1<tm1Bra>/Bmal1<tm1Bra> PMID:18413500
- Prmt7 (protein arginine N-methyltransferase 7): Prmt7<tm1.2Rchd>/Prmt7<tm1.2Rchd> PMID:26854227
- Mpo (myeloperoxidase): Mpo<tm1Lus>/Mpo<tm1Lus> PMID:15790660
- Myc (Myc proto-oncogene, bHLH transcription factor): Myc<tm1.1Itl>/Myc<tm1.1Itl> PMID:22826434
- Fibcd1 (fibrinogen C domain containing 1): Fibcd1<tm1Spte>/Fibcd1<tm1Spte> PMID:34937773
- Clock (clock circadian regulator): Clock<m1Jt>/Clock<+> PMID:18413500
- Sirt7 (sirtuin 7): Sirt7<tm1Evbo>/Sirt7<tm1Evbo> PMID:18239138
- Adamts7 (ADAM metallopeptidase with thrombospondin type 1 motif 7): Adamts7<tm1a(KOMP)Wtsi>/Adamts7<tm1a(KOMP)Wtsi> PMID:25843683
- Cp (ceruloplasmin): Cp<tm1Samd>/Cp<tm1Samd> PMID:19036966
- Serpina3n (serine (or cysteine) peptidase inhibitor, clade A, member 3N): Serpina3n<tm1.2Lbrl>/Serpina3n<tm1.2Lbrl> PMID:25915831
- Plau (plasminogen activator, urokinase): Plau<tm1Mlg>/Plau<tm1Mlg> PMID:20466854
- Ppbp (pro-platelet basic protein): Ppbp<tm1(KOMP)Vlcg>/Ppbp<tm1(KOMP)Vlcg> PMID:23550035
- Vtn (vitronectin): Vtn<tm1Dgi>/Vtn<tm1Dgi> PMID:15733060
- Klk6 (kallikrein related-peptidase 6): Klk6<tm1Arte>/Klk6<tm1Arte> PMID:23376368
- Elane (elastase, neutrophil expressed): Elane<tm1Sds>/Elane<tm1Sds> PMID:25915831
- Nrip1 (nuclear receptor interacting protein 1): Nrip1<tm1Mpk>/Nrip1<tm1Mpk> PMID:24667635
- Npas2 (neuronal PAS domain protein 2): Npas2<tm1Slm>/Npas2<tm1Slm> PMID:18413500
- Adora2b (adenosine A2b receptor): Adora2b<tm1Dgen>/Adora2b<tm1Dgen> PMID:18056839
- Pla2g4a (phospholipase A2, group IVA (cytosolic, calcium-dependent)): Pla2g4a<tm1Jvb>/Pla2g4a<tm1Jvb> PMID:12045263
- Trpv4 (transient receptor potential cation channel, subfamily V, member 4): Trpv4<tm1d(KOMP)Wtsi>/Trpv4<tm1d(KOMP)Wtsi> PMID:30143574
- Emilin2 (elastin microfibril interfacer 2): Emilin2<tm1.2Jhp>/Emilin2<tm1.2Jhp> PMID:25658937
- Gpx1 (glutathione peroxidase 1): Gpx1<tm1Kola>/Gpx1<tm1Kola> PMID:12429206
- Ddit3 (DNA-damage inducible transcript 3): Ddit3<tm1Dron>/Ddit3<tm1Dron> PMID:9531536
- Ccl2 (C-C motif chemokine ligand 2): Ccl2<tm1Rol>/Ccl2<tm1Rol> PMID:17135576; Ccl2<tm1Rol>/Ccl2<tm1Rol> PMID:9884336
- Vwf (Von Willebrand factor): Vwf<tm1.1Geno>/Vwf<+> PMID:27212476; Vwf<tm1.1Geno>/Vwf<tm1.1Geno> PMID:27212476
- Thbd (thrombomodulin): Thbd<tm1.1(THBD)Sltz>/Thbd<tm1.1(THBD)Sltz> PMID:21885846
- Ifng (interferon gamma): Ifng<tm1Ts>/Ifng<tm1Ts> PMID:18353892
- Ptger2 (prostaglandin E receptor 2 (subtype EP2)): Ptger2<tm1Brey>/Ptger2<tm1Brey> PMID:14715958
- Egr1 (early growth response 1): Egr1<tm1Jmi>/Egr1<tm1Jmi> PMID:18208539
